# 3-methylglutaconic aciduria type 9

Organism: Saccharomyces cerevisiae S288C
Source: Alliance of Genome Resources disease annotations
Evidence codes: IEA electronic annotation

A 3-methylglutaconic aciduria that has material basis in homozygous mutation in the TIMM50 gene on chromosome 19q13.2.

Associated genes (1):
- TIM50 (protein translocase subunit TIM50): implicated via orthology, IEA based on TIMM50 (Hsa)

Identifier: DOID:0070002
Synonyms: 3-methylglutaconic aciduria type IX; 3-methylglutaconic aciduria type IX, MGCA9; 3-methylglutaconic acuduria type IX, MGCA9; MGCA9; TIMM50-RELATED CONDITION
Parent terms: is a autosomal recessive disease; is a 3-methylglutaconic aciduria
